TGFB1I1 (Homo sapiens): relations recorded in MSigDB transcription factor motif sets

TGFB1I1 has its expression controlled by EGR1; EGR2; EGR3; SP1; SREBF1; SRF; TFCP2.